mesodermal to mesenchymal transition involved in gastrulation
Gallus gallus, Gene Ontology annotations

The epithelial to mesenchymal transition process in which a mesodermal cell loses apical/basolateral polarity, severs intercellular adhesive junctions, degrades basement membrane components and becomes a migratory mesenchymal cell as part of the process of gastrulation.

Identifier: GO:0060809
Parent terms: is a epithelial to mesenchymal transition; is a embryonic morphogenesis; part of gastrulation
Aspect: biological process
Evidence codes: IEA electronic annotation

Genes annotated directly (2):
- EOMES (eomesodermin): involved in, IEA
- TASOR (transcription activation suppressor): involved in, IEA
